FBXO3 (Homo sapiens): relations recorded in MSigDB transcription factor motif sets

FBXO3 has its expression controlled by ATF2; ELK1; ETS1; GABPB1; HLF; NFIL3; PAX4; SP1.